# autosomal dominant intellectual developmental disorder 69

Organism: Homo sapiens
Source: Alliance of Genome Resources disease annotations
Evidence codes: IAGP association of genotype and phenotype

An autosomal dominant intellectual developmental disorder characterized by developmental delay with variably impaired intellectual development that has material basis in heterozygous mutation in the LMAN2L gene on chromosome 2q11.

Associated genes (1):
- LMAN2L (lectin, mannose binding 2 like): implicated, IAGP

Identifier: DOID:0061042
Synonyms: autosomal dominant mental retardation 69; MRD69
Parent terms: is a autosomal dominant intellectual developmental disorder
